Tasmacetus shepherdi: curated Gene Ontology annotations
Source: UniProt-GOA
Evidence codes: ISS sequence or structural similarity

mitochondrial inner membrane (cellular component, GO:0005743)
- MT-CYB (Cytochrome b): located in, ISS
